regulation of insulin secretion
Bos taurus, Gene Ontology annotations

Any process that modulates the frequency, rate or extent of the regulated release of insulin.

Identifier: GO:0050796
Parent terms: is a regulation of protein secretion; is a regulation of peptide hormone secretion
Regulates: regulates insulin secretion
Child terms with annotated genes: positive regulation of insulin secretion (27); negative regulation of insulin secretion (12); regulation of insulin secretion involved in cellular response to glucose stimulus (23)
Aspect: biological process
Evidence codes: IBA biological aspect of ancestor; IEA electronic annotation; ISS sequence or structural similarity

Genes annotated directly (5):
- A0A3Q1MJG2: involved in, IBA
- CCL5 (C-C motif chemokine ligand 5): involved in, ISS; IEA
- IL6 (interleukin 6): involved in, ISS; IEA
- MTNR1B (melatonin receptor 1B): involved in, IBA
- SSTR5 (somatostatin receptor 5): involved in, IBA

Genes annotated directly: involved in, IEA (11):
- ALOX5 (arachidonate 5-lipoxygenase)
- CLOCK (clock circadian regulator)
- G6PC2 (glucose-6-phosphatase catalytic subunit 2)
- GCK (glucokinase)
- GIP (gastric inhibitory polypeptide)
- HNF4A (hepatocyte nuclear factor 4 alpha)
- IFNG (interferon gamma)
- IL1B (interleukin 1 beta)
- PICK1 (protein interacting with PRKCA 1)
- RFX6 (regulatory factor X6)
- SYT7 (synaptotagmin 7)

Genes annotated directly: involved in, ISS (4):
- SLC25A22 (solute carrier family 25 member 22)
- GCG (glucagon)
- UQCC2 (ubiquinol-cytochrome c reductase complex assembly factor 2)
- CELA2 (chymotrypsin like elastase 2)

Further genes annotated to more specific terms (41):
- ABCA12 (ATP binding cassette subfamily A member 12)
- ABCC8 (ATP binding cassette subfamily C member 8)
- ADCY5 (adenylate cyclase 5)
- ADCY8 (adenylate cyclase 8)
- ADRA2A (adrenoceptor alpha 2A)
- BAIAP3 (BAI1 associated protein 3)
- BLK (BLK proto-oncogene, Src family tyrosine kinase)
- BRSK2 (BR serine/threonine kinase 2)
- CACNA2D1 (calcium voltage-gated channel auxiliary subunit alpha2delta 1)
- CACNG4 (calcium voltage-gated channel auxiliary subunit gamma 4)
- CDK16 (cyclin dependent kinase 16)
- CHGA (chromogranin A)
- EFNA5 (ephrin A5)
- FKBP1B (FKBP prolyl isomerase 1B)
- FOXO1 (forkhead box O1)
- GHRH (growth hormone releasing hormone)
- GHRL (ghrelin and obestatin prepropeptide)
- GPER1 (G protein-coupled estrogen receptor 1)
- GPLD1 (glycosylphosphatidylinositol specific phospholipase D1)
- INHBB (inhibin subunit beta B)
- INS (insulin)
- IRS1 (insulin receptor substrate 1)
- IRS2 (insulin receptor substrate 2)
- KCNB1 (potassium voltage-gated channel subfamily B member 1)
- MCU (mitochondrial calcium uniporter)
- MLXIPL (MLX interacting protein like)
- NEUROD1 (neuronal differentiation 1)
- NLGN2 (neuroligin 2)
- NNAT (neuronatin)
- NR1D1 (nuclear receptor subfamily 1 group D member 1)
- NR1H4 (nuclear receptor subfamily 1 group H member 4)
- PDX1 (pancreatic and duodenal homeobox 1)
- PIM3 (Pim-3 proto-oncogene, serine/threonine kinase)
- PPP3CB (protein phosphatase 3 catalytic subunit beta)
- RAC1 (Rac family small GTPase 1)
- SIRT4 (sirtuin 4)
- SLC9B2 (solute carrier family 9 member B2)
- SRRM3 (serine/arginine repetitive matrix 3)
- TRPM5 (transient receptor potential cation channel subfamily M member 5)
- UCN3 (urocortin 3)
- ZC3H11A (zinc finger CCCH-type containing 11A)
